# Smith-Magenis syndrome

Organism: Homo sapiens
Source: GenCC gene-disease validity submissions

Genes (1):
- RAI1 (retinoic acid induced 1): definitive (autosomal dominant, Ambry Genetics); definitive (autosomal dominant, ClinGen) PMID:12652298 PMID:15565467; strong (autosomal dominant, Labcorp Genetics (formerly Invitae)) PMID:20738874 PMID:21857958; supportive (autosomal dominant, Orphanet) PMID:20301487; 2 more

Identifier: MONDO:0008434
